# intracellular copper ion homeostasis

Organism: Bos taurus
Source: Gene Ontology annotations
Aspect: biological process
Evidence codes: IEA electronic annotation; ISS sequence or structural similarity

A homeostatic process involved in the maintenance of a steady state level of copper ions within a cell.

Genes annotated directly (3):
- ATP7A (ATPase copper transporting alpha): involved in, IEA
- COX19 (cytochrome c oxidase assembly factor COX19): involved in, ISS; IEA
- SCO2 (synthesis of cytochrome C oxidase 2): involved in, IEA

Identifier: GO:0006878
Synonyms: cellular copper ion homeostasis
Parent terms: is a intracellular monoatomic cation homeostasis; is a copper ion homeostasis
